Organism: Mus musculus
Source: MSigDB 2026.2.Mm, GO biological process

Members (16):
- Bmp4 (bone morphogenetic protein 4)
- Ctnnb1 (catenin beta 1)
- Daam2 (dishevelled associated activator of morphogenesis 2)
- Dlx1 (distal-less homeobox 1)
- Dlx2 (distal-less homeobox 2)
- Drd3 (dopamine receptor D3)
- Dusp10 (dual specificity phosphatase 10)
- Hes1 (hes family bHLH transcription factor 1)
- Hes5 (hes family bHLH transcription factor 5)
- Id2 (inhibitor of DNA binding 2)
- Id4 (inhibitor of DNA binding 4)
- Lingo1 (leucine rich repeat and Ig domain containing 1)
- Nf1 (neurofibromin 1)
- Notch1 (notch 1)
- Sirt2 (sirtuin 2)
- Tmem98 (transmembrane protein 98)

Gene set: GOBP_NEGATIVE_REGULATION_OF_OLIGODENDROCYTE_DIFFERENTIATION
negative regulation of oligodendrocyte differentiation
Exact source: GO:0048715
